Organism: Macaca mulatta
Source: Gene Ontology annotations
Aspect: biological process
Evidence codes: IEA electronic annotation

Genes annotated directly (1):
- LALBA (lactalbumin alpha): involved in, IEA

GO term: lactose biosynthetic process
The chemical reactions and pathways resulting in the formation of lactose, the disaccharide galactopyranosyl-glucose.
Identifier: GO:0005989
Synonyms: lactose anabolism; lactose biosynthesis; lactose formation; lactose synthesis
Parent terms: is a lactose metabolic process; is a disaccharide biosynthetic process
